GO term: new mitotic spindle pole body
Species: Aspergillus nidulans FGSC A4
Database: Gene Ontology annotations
Description: The spindle pole body that is formed by spindle pole body duplication, and to which proteins involved in mitotic exit signaling (for example, the septation initiation network in fission yeast) localize.
Identifier: GO:0071958
Synonyms: new SPB
Parent terms: is a mitotic spindle pole body
Aspect: cellular component
Evidence codes: IBA biological aspect of ancestor; IEA electronic annotation

Genes annotated directly (4):
- ANIA_00655 (protein sepM): is active in, IBA
- ANIA_06288 (protein mobA): is active in, IEA
- cdcA (phosphoprotein phosphatase CDC14): located in, IEA
- hymA (Mo25 family protein hymA): is active in, IEA
